Organism: Drosophila melanogaster
Source: Gene Ontology annotations
Aspect: molecular function
Evidence codes: IDA direct assay; ISS sequence or structural similarity

Genes annotated directly (4):
- Gba1b (Glucocerebrosidase 1b): enables, ISS
- CG33090 (uncharacterized protein): enables, ISS
- Gba1a (Glucocerebrosidase 1a): enables, ISS
- rumi (rumi): enables, IDA (has input N) PMID:18243100

Further genes annotated to more specific terms (11):
- Tps1 (Trehalose-6-phosphate synthase 1)
- CG31139 (uncharacterized protein)
- Alg10 (ALG10 alpha-1,2-glucosyltransferase)
- xit (xiantuan)
- Plod (procollagen lysyl hydroxylase)
- Uggt
- wol (wollknaeuel)
- Glys (Glycogen synthase)
- GlcT (Glucosylceramide synthase)
- Gyg (Glycogenin)
- gny (garnysstan)

GO term: glucosyltransferase activity
Catalysis of the transfer of a glucosyl group to an acceptor molecule, typically another carbohydrate or a lipid.
Identifier: GO:0046527
Parent terms: is a hexosyltransferase activity
Child terms with annotated genes: dolichyl-phosphate-glucose-glycolipid alpha-glucosyltransferase activity (3); procollagen glucosyltransferase activity (1); alpha-1,4-glucan glucosyltransferase (NDP-glucose donor) activity (1); UDP-glucosyltransferase activity (8)
